# Airflow obstruction

Organism: Homo sapiens
Source: Harmonizome dataset GWAS Catalog SNP-Phenotype Associations
Set type: phenotype
Association: gene-phenotype associations by manual GWAS curation
Measurement: genetic association by data aggregation from genome-wide association and other genetic association studies

Genes (19):
- HYKK (hydroxylysine kinase)
- HTR4 (5-hydroxytryptamine receptor 4)
- THSD4 (thrombospondin type 1 domain containing 4)
- CHRNA5 (cholinergic receptor nicotinic alpha 5 subunit)
- LOC284294
- DCDC2 (doublecortin domain containing 2)
- SPATA13 (spermatogenesis associated 13)
- RARB (retinoic acid receptor beta)
- PTPRD (protein tyrosine phosphatase receptor type D)
- CREB5 (cAMP responsive element binding protein 5)
- CALN1 (calneuron 1)
- ADGRG6 (adhesion G protein-coupled receptor G6)
- SRP72 (signal recognition particle 72)
- SEZ6L (seizure related 6 homolog like)
- TBCK (TBC1 domain containing kinase)
- SEMA7A (semaphorin 7A (JohnMiltonHagen blood group))
- ITPR1 (inositol 1,4,5-trisphosphate receptor type 1)
- SEPTIN9 (septin 9)
- MAP3K13 (mitogen-activated protein kinase kinase kinase 13)

Link: https://www.ebi.ac.uk/gwas/search?query=Airflow obstruction
